# cell division site

Organism: Saccharomyces cerevisiae S288C
Source: Gene Ontology annotations
Aspect: cellular component
Evidence codes: IBA biological aspect of ancestor; IDA direct assay; IEA electronic annotation

The eventual plane of cell division (also known as cell cleavage or cytokinesis) in a dividing cell. In Eukaryotes, the cleavage apparatus, composed of septin structures and the actomyosin contractile ring, forms along this plane, and the mitotic, or meiotic, spindle is aligned perpendicular to the division plane. In bacteria, the cell division site is generally located at mid-cell and is the site at which the cytoskeletal structure, the Z-ring, assembles.

Genes annotated directly (9):
- AIM44 (Aim44p): located in, IDA PMID:25416945
- AXL2 (Axl2p): located in, IDA PMID:8846915
- BNI1 (formin BNI1): located in, IDA PMID:26771880; IEA
- BNR1 (formin BNR1): located in, IDA PMID:26771880; IEA
- GLC7 (type 1 serine/threonine-protein phosphatase catalytic subunit GLC7): located in, IDA PMID:26771880
- NAP1 (histone chaperone NAP1): located in, IDA PMID:25416945
- NBA1 (Nba1p): located in, IDA PMID:25416945
- NIS1 (Nis1p): located in, IDA PMID:25416945
- RSR1 (Ras family GTPase RSR1): located in, IDA PMID:12058023

Genes annotated directly: is active in, IBA (25):
DMA1, TUS1, DCV1, ROM2, BEM2, RGA2, SPR3, ROM1, RIM9, CDC10, DMA2, SPR28, RGD1, SYP1, RGD3, RGD2, CDC11, SHS1, CDC3, HOF1, TAO3, TOS7, DSF2, RGA1, CDC12

Further genes annotated to more specific terms (32):
ACT1, BNI4, BNI5, BSP1, BUD3, BUD4, CAP1, CAP2, CDC24, CYK3, ELM1, GAS1, GIN4, GRR1, HSL1, HSL7, INN1, IQG1, KCC4, MLC1, MLC2, MYO1, RGL1, RVS161, RVS167,
SNF1, SPA2, SPH1, TPM1, TPM2, UTR2, ZIP1

Identifier: GO:0032153
Synonyms: cell division plane
Parent terms: is a cellular anatomical structure
Child terms with annotated genes: cellular bud neck septin structure (25); division septum (4); actomyosin contractile ring (21); medial cortex (2); cleavage furrow (1); cleavage apparatus septin structure (25)
